Organism: Candida parapsilosis CDC317
Source: Gene Ontology annotations
Aspect: biological process
Evidence codes: IEA electronic annotation

Genes annotated directly: acts upstream of or within, IEA (7):
- ARC15 (Arc15p)
- ARC18 (Arc18p)
- ARC19 (Arc19p)
- ARC35 (Arc35p)
- ARC40 (Arc40p)
- BZZ1 (Bzz1p)
- WAL1 (actin-binding protein)

GO term: Arp2/3 complex-mediated actin nucleation
The actin nucleation process in which actin monomers combine to form a new branch on the side of an existing actin filament; mediated by the Arp2/3 protein complex and its interaction with other proteins.
Identifier: GO:0034314
Synonyms: actin filament branch nucleation; branched actin filament nucleation
Parent terms: is a actin nucleation
